Organism: Homo sapiens
Source: Enrichr library DepMap CRISPR GeneDependency CellLines 2023
Set type: genes whose CRISPR knockout reduces the fitness of a cancer cell line
Resource: https://depmap.org/

Genes (523):
ZWILCH, CASTOR2, POLG, MIPEP, USP1, OST4, NDUFB11, MRPL19, TADA2A, SCAF4, PPP6R3, KRT31, API5, ZNF143, SSBP1, NEK1, NDUFB2, ZBTB2, NPEPPS, TXN2, CDH2, ZNHIT1, PLEKHN1, AASDHPPT, RILP,
YEATS2, UROS, HIF1AN, CDS2, THOC6, WWTR1, NDUFA8, CCDC6, SLC25A26, ENDOG, COX6C, UNC45A, DICER1, ARID2, METTL17, CEP152, JUNB, GOLGA6D, KRTAP5-1, SFR1, AARS2, NDUFA9, HEMK2, MRPL44, CASC3,
COX14, UBAP2L, SEC62, DSCC1, PDSS1, EHMT2, COX8A, UQCRQ, PRORP, MYBL2, EARS2, SNX17, WSB2, MRPL28, SPECC1L, PSMD10, MRE11, CCNE2, RBM12B, LMNB1, DNAJC2, MRPL22, MRPS9, ZFP36L1, GLRX5,
STARD7, AGAP9, MTERF4, PARL, COXFA4, WDR4, MRPS31, C9orf78, PTGES3, RGPD4, KIF2A, CIT, GLRX3, PSTK, ZNF273, CCNC, RTN4IP1, MAPK1, KLF16, NDUFB8, NDUFB5, IMPDH2, TNPO1, TLN1, TMEM201,
GOLT1B, LUC7L2, KRTAP4-8, MRPL2, MATR3, HSF1, FRS2, DDX19A, KAT7, MTG1, RPUSD4, KRABD5, FGFR1, ASCC3, ADAM11, PSMG1, NFATC2IP, ESRP2, ARF1, C1D, MAP2K1, MRPS2, MEN1, KDM8, MRPL13,
JPT1, SLC35A2, NDUFS7, LIG1, RASA4, NARS2, EXOC2, CTC1, DNAJC21, RAB7A, POLQ, IFNA21, PRCC, FERMT2, NDUFA1, H2AC25, VPS52, NSMCE1, REV3L, COX4I1, CENPP, ARF6, QRSL1, KAT2A, GTPBP10,
MRM3, RMI2, CHTF8, MRPL58, MRPL51, FBXL18, USP18, RFC1, RIF1, ANKRD11, MRPL50, TEDC2, POLG2, TMPO, UBR5, RELA, MRPL24, HARS2, DLST, CMIP, PARD6B, ARMC5, STN1, CCDC142, PSMF1,
TRIR, ITGAV, TSC22D2, OGA, MRPS27, GFM1, PRAMEF18, RARS2, NDUFA10, MBTPS2, NDUFA2, MRPL16, MZT2A, YTHDF2, PNKP, UFC1, RER1, MED7, NDUFB4, EXT1, HSP90AB1, INTS15, PDCL3, CAND1, NME6,
HAP1, REXO2, MRPS26, MRPL12, FOXK1, CUL2, GOLGA8R, ANKRD49, HEXIM1, SNRNP48, HSPA14, RAB18, UFL1, LEMD3, GMNN, ARHGEF7, RPUSD3, DRG1, ARPC2, SMURF2, ADAT2, EMC1, MRPL40, RTTN, TMEM11,
RPRD1B, ABHD15, TEDC1, FAM171A2, ZFC3H1, IDH3A, PGBDF, CCDC93, MECR, MRPL9, ATPAF2, TRUB2, TXNRD1, TBL1XR1, AKTIP, SCG5, RCC1L, MAPKAP1, NR2C2AP, DNLZ, VPS4A, CIRSR, MTFMT, TFB1M, WDR48,
KNTC1, STK11, NSUN4, TRIT1, DDX28, MRPL46, MIMS1, TFAP4, LARP7, JUN, ATP13A1, MTERF3, SEPHS1, CDK5RAP3, MRM2, OXSM, FAAP20, ZZZ3, PPHLN1, FASTKD5, TNFRSF12A, C1QBP, MRPL14, HECTD1, MRPS25,
GGN, NDUFV2, ELAVL1, HNRNPA2B1, TOMM70, ASF1A, CPOX, RICTOR, MRPS7, PDE12, NONO, TROAP, MRPS6, CWC25, KRTAP10-9, MIDEAS, CCDC137, PKN2, NOS1AP, NDUFB6, PHF23, PTCD1, GLMN, NDUFA13, BMP8B,
CFAP410, ZNF622, ENO1, HNRNPF, RBM18, NGRN, MEAF6, ASH2L, KCTD10, SVBP, FZR1, TIPRL, ITGB5, NDUFC1, COX5B, MRPS15, VPS54, CA5A, NRDC, TRMT61A, MRPL11, CHTF18, VEZT, SLC30A9, ERCC6L,
BRCA1, NCOA4, AURKAIP1, FUBP1, VCL, SPCS1, PTTG1, ADAT3, UFM1, CTDNEP1, DNAAF5, INPP5K, CHD8, SLC16A1, ATXN10, ATP5ME, YAP1, RBM33, TSNAXIP1, ASS1, UCHL5, RAB35, C18ORF21, MRPS33, CMC1,
DPY19L2, DMAC1, COQ6, MRPL15, PTK2, TMEM165, ALG6, NDUFS2, ALG8, NDUFA6, SIGLEC11, MGAT1, GATB, MARCHF6, UFSP2, PARS2, CCNE1, NSMCE2, STUB1, FARS2, COA5, CYC1, SEPSECS, KRTAP5-3, KATNB1,
TSLIG3B, TIPARP, MATN1, MPRIP, MANF, PAK2, MRPL23, MIB1, RBFA, PYURF, NASP, ATP5MG, INTS10, LLPH, GTF3C6, MRPS17, ZC3H13, NDUFS1, CLCC1, MRPL52, SLC39A9, PTBP1, PNISR, FBXO42, LDB1,
NDUFAF3, RANBP1, MRPL48, SKIC2, MRPL54, ODR4, E2F3, MRPL18, SPRING1, GIGYF2, POLR2M, BRPF1, MCMBP, NFE2L3, RMND1, DCPS, LSM14A, RTRAF, MRPS18B, YJEFN3, NOA1, DCUN1D1, DOLK, GFM2, BRAP,
COA7, ELOF1, LCMT1, SOCS3, CIAO2A, TACC3, COQ2, HIGD2A, H3-4, TWNK, DNAJC19, PITRM1, ITGB1, TEFM, PET117, CADM4, MRPL17, UQCRB, MTRF1L, NUP58, MYO9B, FOSL1, MRPS28, XYLT2, PRDM10,
RANBP3, EXTL3, DARS2, DHX30, PIK3CA, TPRKB, MRPL20, TUBE1, NCKAP1, TAF1D, MRPL1, FKBPL, HNRNPA0, ZNF91, VPS16, SINHCAF, HAPLN2, UBA5, SLC35B2, CDCA3, METTL1, CNEP1R1, LENG8, NDUFAF7, CEP97,
CD2BP2, TXNDC17, HSP90AA1, HSD17B10, VPS39, MAP2K7, SHLD2, COX11, MRPL3, NDST1, COG4, WARS2, MTIF2, POTEH, ATAD5, EEFSEC, B3GAT3, PPA2, COA6, LGALS9, RB1CC1, TEN1, ICE2, POLR1G, ALG5,
GET1, ZRANB2, KPNA4, MRPS35, CIP2A, ALX3, ZNF593, CCP110, NUP35, INTS14, LARS2, NDUFV1, MRPS30, ERAL1, C16orf90, H2BC3, MRPL47, KRTAP9-6, PHF12, MSL1, BIRC6, TRMT10C, TUFM

Set: MCC14/2
